# renal vesicle morphogenesis

Organism: Danio rerio
Source: Gene Ontology annotations
Aspect: biological process
Evidence codes: ISS sequence or structural similarity

The process in which the anatomical structures of the renal vesicle are generated and organized. The renal vesicle is the primordial structure of the nephron epithelium, and is formed by the condensation of mesenchymal cells.

Genes annotated directly (1):
- lhx1a (LIM homeobox 1a): involved in, ISS

Further genes annotated to more specific terms (5):
- kif26ba (kinesin family member 26Ba)
- sall1a (spalt-like transcription factor 1a)
- sall1b (spalt-like transcription factor 1b)
- sall3a (spalt-like transcription factor 3a)
- sall3b (spalt-like transcription factor 3b)

Identifier: GO:0072077
Parent terms: is a morphogenesis of an epithelium; part of renal vesicle development; part of nephron epithelium morphogenesis
Child terms with annotated genes: renal vesicle formation (1); metanephric renal vesicle morphogenesis (5)
